Organism: Homo sapiens
Source: MSigDB 2026.2.Hs, Human Phenotype Ontology

Members (5):
MYCN, ADGRG1, SRPX2, PI4KA, TCP1

Gene list: HP_BILATERAL_PERISYLVIAN_POLYMICROGYRIA
Bilateral perisylvian polymicrogyria. A type of perisylvian polymicrogyria that affects both sides of the brain. [http://www.wikidata.org/entity/Q90573458, PMID:20301504]
Exact source: HP:0032407
